fibrillary astrocytoma
Xenopus tropicalis, Alliance of Genome Resources disease annotations

A malignant astrocytoma that is characterized as a low grade astrocytoma and has material basis in neoplastic astrocytes.

Identifier: DOID:6726
Synonyms: fibrillary astrocytic tumors; fibrillary astrocytomas; fibrous astrocytoma
Parent terms: is a malignant astrocytoma
Evidence codes: IEA electronic annotation

Associated genes (1):
- kras (KRAS proto-oncogene, GTPase): marker via orthology, IEA based on KRAS (Hsa)
